Organism: Gallus gallus
Source: Gene Ontology annotations
Aspect: cellular component
Evidence codes: IBA biological aspect of ancestor; IEA electronic annotation

Genes annotated directly (6):
- EIF3A: part of, IBA; IEA
- EIF3B: part of, IEA
- EIF3D: part of, IEA
- EIF3F: part of, IBA
- EIF3I: part of, IBA; IEA
- EIF3M: part of, IEA

GO term: eukaryotic translation initiation factor 3 complex, eIF3m
An eukaryotic translation initiation factor 3 complex that contains the PCI-domain protein eIF3m.
Identifier: GO:0071541
Synonyms: eIF3m-containing eukaryotic translation initiation factor 3 complex
Parent terms: is a eukaryotic translation initiation factor 3 complex
